progressive macrocephaly
Homo sapiens, Harmonizome dataset HPO Gene-Disease Associations

The progressive development of an abnormally large skull. (Human Phenotype Ontology, HP_0004481)

Link: http://compbio.charite.de/hpoweb/showterm?id=HP:0004481
Set type: phenotype
Association: gene-phenotype associations by mapping disease genes to disease phenotypes
Measurement: association by data aggregation

Genes (21):
- FOXRED1 (FAD dependent oxidoreductase domain containing 1)
- GFAP (glial fibrillary acidic protein)
- NDUFA1 (NADH:ubiquinone oxidoreductase subunit A1)
- NDUFA11 (NADH:ubiquinone oxidoreductase subunit A11)
- NDUFAF1 (NADH:ubiquinone oxidoreductase complex assembly factor 1)
- NDUFAF2 (NADH:ubiquinone oxidoreductase complex assembly factor 2)
- NDUFAF3 (NADH:ubiquinone oxidoreductase complex assembly factor 3)
- NDUFAF4 (NADH:ubiquinone oxidoreductase complex assembly factor 4)
- NDUFAF5 (NADH:ubiquinone oxidoreductase complex assembly factor 5)
- NDUFB3 (NADH:ubiquinone oxidoreductase subunit B3)
- NDUFB9 (NADH:ubiquinone oxidoreductase subunit B9)
- NDUFS1 (NADH:ubiquinone oxidoreductase core subunit S1)
- NDUFS2 (NADH:ubiquinone oxidoreductase core subunit S2)
- NDUFS3 (NADH:ubiquinone oxidoreductase core subunit S3)
- NDUFS4 (NADH:ubiquinone oxidoreductase subunit S4)
- NDUFS6 (NADH:ubiquinone oxidoreductase subunit S6)
- NDUFV1 (NADH:ubiquinone oxidoreductase core subunit V1)
- NDUFV2 (NADH:ubiquinone oxidoreductase core subunit V2)
- NUBPL (NUBP iron-sulfur cluster assembly factor, mitochondrial)
- PIK3CA (phosphatidylinositol-4,5-bisphosphate 3-kinase catalytic subunit alpha)
- PTEN (phosphatase and tensin homolog)
